# WP442 Hypertrophy Model

Organism: Rattus norvegicus
Source: miEAA, miRWalk Pathways mature

microRNAs (4):
- rno-miR-200a-3p
- rno-miR-200b-3p
- rno-miR-200c-3p
- rno-miR-429
